Compound: PD138940
Species: Homo sapiens
Database: Probes & Drugs

Targets (4):
- CAVIN4 (caveolae associated protein 4): covalent
- MURB: covalent
- MURE: covalent
- MURD: covalent
